Organism: Homo sapiens
Source: DisGeNET, all sources
Class: Disease or Syndrome

Score 0.3 or more (3):
- MICB (MHC class I polypeptide-related sequence B)
- PLCE1 (phospholipase C epsilon 1)
- CLEC5A (C-type lectin domain containing 5A)

Score 0.1 to 0.3 (3):
- RP1 (RP1 axonemal microtubule associated)
- TNF (tumor necrosis factor)
- RBFOX1 (RNA binding fox-1 homolog 1)

Score below 0.1, mostly text-mined (111):
HLA-A, IL10, HLA-DRB1, IL1B, VEGFA, CD209, CXCL8, IL18, CCL2, VCAM1, SLC17A5, SENP8, F2, FCGR2A, GPT, HLA-B, ICAM1, IFNA1, IFNA13, IL1RN, MBL2, TAP1, TGFB1, VDR, NLRP3,
RBM45, ACTG1, NR0B1, ALB, BAK1, CD14, CD69, CMA1, CSF2, CTLA4, CFD, EPHB2, F3, FCGR2B, FCGR3A, FCGR3B, FLNB, G6PD, GATA3, GEM, CBLIF, CFH, HLA-C, HLA-DPB1, HLA-DQB1,
HMGB1, IFNAR2, IFNG, IL4, IL6, IL12B, IL17A, CXCL10, IRF1, JAK1, KIR3DL1, LBP, LMNA, LTA, MIF, MPZ, MYD88, PF4, PITX3, PMP22, MAPK1, PTPN11, PTX3, RAF1, RXRA,
CCL4, CCL5, SELE, STAT2, TAP2, THBD, TLR2, TLR3, TPM4, TPSAB1, CXCR4, USO1, SOCS1, SOCS3, FCGR2C, IL33R, CD163, CCL4L2, ZMPSTE24, NXF1, PRDX4, OLFM4, IVNS1ABP, HPSE, SEC14L2,
RIGI, PTPN20, IL22, IFIH1, TPSB2, IL17F, TIRAP, OSBPL10, CCL4L1, MIR150, MICA

Disease: Severe Dengue
UMLS: C0019100
